GRHL1 (Homo sapiens): relations recorded in MSigDB transcription factor motif sets

GRHL1 has its expression controlled by ATF2; FOXA1; FOXF2; FOXJ1; NFIL3; TEF; VSX1.